Compound: fentanyl
Species: Homo sapiens
Database: DSigDB
Evidence: text mining of abstracts

Genes named with it (32):
- CYGB (cytoglobin): PMID 24365989, 20444024, 23257955, 23511694, 22067624, 21999760
- HLP (hyperkeratosis lenticularis perstans): PMID 21223952, 21128989, 21128989, 22764844, 22764844, 23257955
- BAG3 (BAG cochaperone 3): PMID 20452883, 22076615, 22993918, 23910069, 20564932, 22512393
- AWAT2 (acyl-CoA wax alcohol acyltransferase 2): PMID 20199140, 22421768, 24715663, 24790008, 20486579, 24149580
- OPRM1 (opioid receptor mu 1): PMID 20003118, 21150856, 22337491, 20171873, 23144877, 23909491
- OPRD1 (opioid receptor delta 1): PMID 24635521, 20096291, 20096291, 19965959, 23162566, 20940013
- FLVCR1 (FLVCR choline and heme transporter 1): PMID 21294923, 21658722, 23265037, 23918581, 24341324, 21897502
- PR@: PMID 20169954, 23412587, 22111355, 23109701, 23475406, 22949975
- ARSA (arylsulfatase A): PMID 20191779, 22412771, 22324378, 21109132, 24106357, 21774288
- SGSM3 (small G protein signaling modulator 3): PMID 23134959, 22464864, 20979754, 21804705, 23601256, 24565122
- SHBG (sex hormone binding globulin): PMID 19327928, 21957613, 22965458, 23435278, 23096509, 24106360
- IL10 (interleukin 10): PMID 21306709, 22141591, 24679456, 23047422, 23543346, 23514874
- FEZF1 (FEZ family zinc finger 1): PMID 20736231, 21764716, 22057309, 22263407, 22991811, 22590946
- CD4 (CD4 molecule): PMID 22136031, 23072093, 24310464, 23659826, 24653511, 23558760
- PGAP1 (post-GPI attachment to proteins inositol deacylase 1): PMID 23588866, 22428471, 23869428, 24665247, 20434097, 22236346
- CFB (complement factor B): PMID 24000177, 21547173, 22440314, 24149580, 20622686, 24124482
- ALB (albumin): PMID 20078800, 21114222, 23328324, 23328324, 24469018, 20056436
- POMC (proopiomelanocortin): PMID 20712804, 20084599, 23980354, 20212915, 21894759, 22111355
- TNF (tumor necrosis factor): PMID 20550459, 24679456, 23145506, 23543346, 23480345, 20605582
- HBB (hemoglobin subunit beta): PMID 20634355, 23931250, 24864578, 20849497, 24565243, 24346384
- CYREN (cell cycle regulator of NHEJ): PMID 23773004, 24264554, 19108974, 20599541, 21846377, 20169968
- CD6 (CD6 molecule): PMID 20960906, 24131664, 22248760, 21992249, 24665245, 22338867
- IL6 (interleukin 6): PMID 21957618, 22207490, 22777067, 21306709, 21306709, 22340231
- OPRK1 (opioid receptor kappa 1): PMID 23773004, 20218625, 21114985, 23840749, 24084045, 21398039
- CD8A (CD8 subunit alpha): PMID 22136031, 23072093, 23659826, 24653511, 23558760
- CYP2C8 (cytochrome P450 family 2 subfamily C member 8): PMID 22277678, 24365989, 24469018, 21513075, 20020418, 22065349
- OPTN (optineurin): PMID 22207490, 22141591, 21319354, 21150855, 23145506, 23047422
- PLXNA3 (plexin A3): PMID 20150521, 24574595, 22404311, 23798067, 23678434, 21770896
- CDT1 (chromatin licensing and DNA replication factor 1): PMID 22277678, 20444024, 22197686, 22197686, 24469018, 23557865
- CPB1 (carboxypeptidase B1): PMID 22993918, 20827420, 21291422, 24565387, 24601113
- INS (insulin): PMID 23023839, 22166646, 21520591, 22606402, 23931332
- BBS9 (Bardet-Biedl syndrome 9): PMID 21391490, 20542478, 22472077, 21356580, 22841553, 24421562
